Phenotype: sensitive to tolnaftate
Species: Schizosaccharomyces pombe
Database: PomBase single-locus phenotype annotations
Description: A phenotype observed in the vegetative growth phase of the life cycle in which cells show increased sensitivity to tolnaftate. Cells stop growing (and may die) at a concentration of tolnaftate that allows wild type cells to grow.
Identifier: FYPO:0007554
Synonyms: hypersensitive to tolnaftate; sensitive to TFT; sensitive to tolnaftate during vegetative growth
Parent terms: is a increased sensitivity to chemical during vegetative growth

Genes whose perturbation gives this phenotype (4):
- rpl502 (60S ribosomal protein L5): rpl502delta (deletion, cell growth assay) PMID:33223513
- bfr1 (plasma membrane brefeldin A efflux transporter Bfr1): bfr1delta (deletion, cell growth assay) PMID:33223513
- spt20 (SAGA complex subunit Spt20): spt20delta (deletion, cell growth assay) PMID:33223513
- spt7 (SAGA complex bromodomain subunit Spt7): spt7delta (deletion, cell growth assay) PMID:33223513
